ZNF653 (zinc finger protein 653)
Homo sapiens, ChEA3 tissue library, other lower GI

Content: genes co-expressed with the factor in samples of this tissue

Co-expressed genes (300):
SNAI3, RP11-104D3.2, SLC49A3, PROS2P, CTNNA1P1, AC004870.5, CIDEA, RP11-30M20.1, AC007618.3, RPSAP1, ACTBP12, AC097533.1, NHLRC1, STIP1P3, AC005094.2, FKBP1B, MED15, RP5-972B16.2, RP11-364P2.2, ACTG1P15, OGFR, IGLL3P, AC093698.1, AC005251.3, KNOP1P5,
RP4-595K12.1, AC008850.3, RP11-452G18.1, LRCH4, CRIP3, STK11IP, GGT4P, CTD-2302E22.5, RP11-349N19.2, TCP1P1, RP1-102E24.1, OLIG1, TMPRSS6, YBX3P1, CAMTA2, SECTM1, DAPK3, CTBP1, HDHD5, PPP1R12C, ERF, TCIRG1, FRMD8, TAB1, CHMP1A,
TSR3, SPINDOC, NRBP1, TMEM115, TSC22D4, TECRP1, ACTB, ITPKA, INF2, TRIP10, CDC34, RP11-3L10.3, ZBTB22, MGRN1, EEIG1, RPL10AP5, RP11-613M5.1, GAK, SRC, UBAP1, CEACAM3, IQSEC2, BCAR1, MAPK3, EEF1A1P33,
CRAT, MON1A, RAB5C, NDOR1, RPL35AP30, TRAF7, ARHGDIA, RP4-816N1.8, ENTPD6, FBXW5, FAM50A, FBRS, FBLIM1, ELMO3, CH507-236L23.2, CH507-338C24.2, USF2, FBXL6, ARFGAP1, TMEM94, RASL11A, NDUFV1, TAX1BP3, SREBF1, AGPAT1,
CDC42EP4, UCN, RGS11, TMUB1, DGKZ, REXO1, DVL1, DNAJB2, HAGH, CHERP, CRTC2, TOLLIP, ARF1, WBP2, PPP1R37, GALNS, CLPTM1, CALM3, RNPEP, STX4, TP53I13, TLE5, SNN, USP20, ATXN7L3,
ITPK1, TRIM26, FASTK, IRF2BP1, MBD6, GPRIN1, TRAF4, ADAT3, MVP, CAPN15, ZER1, DAP, TYK2, AC090505.5, PXN, ANO8, ADAMTSL5, MAP7D1, RNF40, MINK1, SDF4, TAF1C, NLRX1, PRKCZ, VPS9D1,
RBCK1, GDI1, GET4, CLUH, RTCB, MIEF2, PREB, KIFC2, ACADS, ARPC1A, TSGA13, UBALD2, USP21, AC208162.1, AC225828.1, AC254847.1, RP11-144H23.2, UCKL1, PSKH1, BHLHA15, FBRSL1, TMEM150A, RP11-341D18.6, MIGA2, BAIAP2L2,
WWP2, RP11-29H23.5, ARHGEF18, ZNF784, PKN3, ZNF213, LRRC14, AC105342.1, ABTB2, AC010412.1, AC022405.1, ESRRA, TPSG1, TAFAZZIN, IGSF8, RANBP3, SLC9A1, YKT6, HIP1R, ATP6V0D1, DEDD2, SCRIB, SZRD1, BTBD6, RNF220,
RP11-51L5.7, GATAD2A, RHOT2, RPS6KA4, FSCN1P1, SETD1A, RNF44, JUP, DUSP8, NCLN, HECTD3, AP000620.1, ARRB2, HERC2P7, CNOT3, SAMD1, C14orf39, MAEA, DMBT1L1, ABCD1, AXIN1, AP2M1, PPP6R1, RUSC1, ACTBP1,
MGAT4B, OTOG, ALAS1, BCAP31P1, SUPT5H, CC2D1A, BTBD6P1, CTB-50L17.10, CIC, RAB26, DYTN, ATG9A, B3GNT8, ULK3, SPSB1, ATG4D, RNPEPL1, PXDC1, PPARD, RNF31, H3P12, AP5Z1, CAPN1, HDAC10, SLC8B1,
ABCA7, BAG6, SLC25A23, URGCP, PACS2, GLTPD2, PNPLA6, RAB35, CHMP7, CSNK1G2, GGN, HPS1, FHIP2B, EPS8L2, SCAMP5, MLF2, GRK2, LLGL1, DAB2IP, RMDN3, PFKL, MIR1199, ATG2A, CFL1, DHX34,
PEDS1, HAPLN4, STAT6, MED25, DRD4, GPR42, PLIN3, PFN1, TMEM259, FAM171A2, KIAA0930, MIB2, TSPYL1, CHCHD3P3, RP3-437C15.1, NOXO1, POFUT2, GUCD1, RP11-571M6.15, UBA7, PDK2, PPP1R16A, ARSI, GSK3A, MARK2
